Organism: Mus musculus
Source: miEAA, GO Annotations indirect mature

microRNAs (17):
mmu-miR-1187, mmu-miR-1198-5p, mmu-miR-129-5p, mmu-miR-297a-5p, mmu-miR-297b-5p, mmu-miR-297c-5p, mmu-miR-298-5p, mmu-miR-377-3p, mmu-miR-466a-5p, mmu-miR-466d-5p, mmu-miR-466e-5p, mmu-miR-466i-5p, mmu-miR-466k, mmu-miR-466l-5p, mmu-miR-466p-5p, mmu-miR-511-3p, mmu-miR-675-3p

microRNA set: positive regulation of vitamin D 24-hydroxylase activity (GO:0010980)
